Transcription factor: GLI3 (GLI family zinc finger 3)
Species: Homo sapiens
Database: ChEA3 tissue library, adipose
Content: genes co-expressed with the factor in samples of this tissue

Co-expressed genes (300):
ZNF618, FBLN1, C1QTNF6, RBFOX2, IGDCC4, ZEB1, ZIC4, DLG5, PCDHGB7, RIPOR3, MASP1, IL1R1, RASL11B, GCNT1, H6PD, BRPF3, SLC44A1, GPSM2, LIPC, RP13-254B10.1, ZNHIT6, SEC14L5, CACNA1C, PCOLCE, ADAM33,
ZIC1, OLFML3, DIRC1, RPS6KA2, PRR16, EVC2, IL19, GAL3ST4, PTGFR, HS6ST1, HACD4, FAM20A, PLPP3, EHD3, ZHX3, GOLM1, RECK, KREMEN1, EVC, KIRREL1, SNAI2, ERC1, ZNF496, SH3PXD2B, BNC2,
RP11-259P15.4, ANKRD11, CCDC136, FOXRED2, SPRED2, LAMB1, NAV2, TMEM131, DAB2, AUTS2, CHD3, PEAK1, GLG1, PCNT, PDGFRA, PTPRD, QSER1, MMP2, AC131263.1, CTHRC1, KAT6B, EPB41L3, HS2ST1, MAP2K5, AK5,
COL6A3, PTGDR2, IL20RB, SMCR8, FRAS1, ARHGEF10, ZFHX4, FBXL7, TSHZ3, CCNK, SEC16A, SPECC1L, NF1, NID1, PDGFRB, MAP4K4, DPP4, ZCCHC14, WDR27, XPC, LRATD1, MTCL2, PRKCA, CLASP1, IGF1R,
RUNX2, TANC2, MED14, PTPN14, ACVR1, TRERF1, NCOR2, REPS2, STXBP6, GPR161, MTND1P8, RP11-824M15.3, FAM193A, CREBBP, DOCK1, ZNF609, VGLL3, PIGCP1, RUNX1T1, ZC3HAV1L, SMAD3, CCBE1, TIPE3, EIF4G3, CCN4,
C1R, BAZ1B, SIN3A, HCFC1, SMARCC1, CBX5, UBE4B, SYNGAP1, SLC2A10, REV3L, LSP1P2, ZBTB38, SMKR1, IFT140, MYO1D, HMGXB4, BEND6, AC141586.5, AGAP1, FOXL2, SNX29, TIMM8AP1, APOBEC3F, LRIG3, CLIP3,
LSAMP, MAST2, ULBP1, MED1, GTF3C4, SRCAP, SNED1, PROSER3, SLIT2, TUT4, PKDREJ, FARP1, BDH2P1, ZMYM4, ARHGAP35, CDC42BPA, SLC13A3, TBX1, YLPM1, NEK6, IL17RD, PLEKHA5, PCDHGC3, TRBV5-8, FBLN5,
TAF3, MAML3, VWDE, CHML, CHAMP1, PXK, TRRAP, TRIM4, USP43, TCF12, AMPH, ALDH1L2, FBXW8, NFIX, MED13L, CDK5RAP2, SHC3, IL36R, TEX10, MAML1, CRMP1, SEC31A, PHETA2, TTC28, PTX3,
GLIS3, NEK1, RSF1, GMPS, RPS2P55, NFATC4, PRKD1, LARP1, ZNF623, ZNF486, PCDHGA12, CHEK1, SCN8A, TMOD3, SPATS2, SAMD4B, CORO2B, VPS35L, SIMC1, TOX, PCDHGA6, CDK12, MKX, NXN, TNRC18,
RP11-49I11.2, ABI2, CHN1, EP300, LAMC1, MYOF, HDLBP, DPY19L3, RPL7P46, SAMHD1, PRDM5, C1RL, FOXO3, RTF1, PPFIBP1, MAP1B, ASAP3, ZNF619, ROR2, HUWE1, ITGA10, GPR63, COL6A1, OSBPL3, ZFP64,
RALGPS2, GJC1, KMT2A, MARCHF10, TEX29, GPHRA, ANPEP, PRXL2C, CREB3L2, ZNF142, FAT4, GIGYF2, PDE7B, AC063976.7, VPS13B, OSR2, NEBL, SCRN1, COLEC12, FAM120B, SPMAP2L, PTPRG, TULP3, SCAF4, NBPF20,
CDCA7L, RPL18AP7, POLR2A, SGCD, MAML2, FAM168A, UBN1, DENND2B, FSTL1, NCOA3, SETD5, CCHCR1, CCDC149, N4BP2, PAXIP1, TMEM92, PCDHGA5, ZNF516, RPL29P19, AFF4, ZNF532, TSPAN5, SEC24B, IGF2BP2, LAMA2
